cytoplasmic vesicle lumen
Xenopus tropicalis, Gene Ontology annotations

The volume enclosed by a cytoplasmic vesicle.

Identifier: GO:0060205
Parent terms: is a vesicle lumen; is a intracellular organelle lumen; part of cytoplasmic vesicle
Child terms with annotated genes: secretory granule lumen (4)
Aspect: cellular component
Evidence codes: IEA electronic annotation

Genes annotated directly (2):
- ada (adenosine deaminase): located in, IEA
- faslg (Fas ligand): located in, IEA

Further genes annotated to more specific terms (4):
- penk (proenkephalin)
- dbh (dopamine beta-hydroxylase (dopamine beta-monooxygenase))
- pcsk1 (proprotein convertase subtilisin/kexin type 1)
- pdyn (prodynorphin)
